Set: Phosphatidyl inositol phosphate pathway
Species: Homo sapiens
Database: Harmonizome dataset WikiPathways Pathways 2024
Link: https://www.wikipathways.org/pathways/WP5411.html
Set type: pathway
Association: protein-pathway associations from curated pathways
Measurement: association by literature curation

Genes (46):
FIG4, INPP4A, INPP4B, INPP5D, INPP5E, INPP5K, IPMK, MTM1, MTMR1, MTMR2, MTMR6, MTMR8, OCRL, PI4K2A, PI4K2B, PI4KA, PI4KB, PIK3C2A, PIK3C2B, PIK3C2G, PIK3CA, PIK3CB, PIK3CD, PIK3CG, PIKFYVE,
PIP4K2A, PIP4K2B, PIP4K2C, PIP4P1, PIP4P2, PIP5K1A, PIP5K1B, PIP5K1C, PLCB1, PLCB2, PLCB3, PLCB4, PLCD1, PLCD3, PLCD4, PLCE1, PLCG1, PLCG2, PTEN, SACM1L, TPTE2
